MST1R (macrophage stimulating 1 receptor)
Homo sapiens, KEA3, mentha library

Content: binding partners from mentha

Interacting proteins (27):
- PKM (pyruvate kinase M1/2)
- YWHAZ (tyrosine 3-monooxygenase/tryptophan 5-monooxygenase activation protein zeta)
- MST1R (macrophage stimulating 1 receptor)
- HSP90AA1 (heat shock protein 90 alpha family class A member 1)
- YWHAE (tyrosine 3-monooxygenase/tryptophan 5-monooxygenase activation protein epsilon)
- GAB1 (GRB2 associated binding protein 1)
- PTPRR (protein tyrosine phosphatase receptor type R)
- GRB2 (growth factor receptor bound protein 2)
- YWHAQ (tyrosine 3-monooxygenase/tryptophan 5-monooxygenase activation protein theta)
- PLXNB2 (plexin B2)
- PPP1CA (protein phosphatase 1 catalytic subunit alpha)
- PLK1 (polo like kinase 1)
- PLCG1 (phospholipase C gamma 1)
- PLXNB1 (plexin B1)
- STUB1 (STIP1 homology and U-box containing protein 1)
- YWHAB (tyrosine 3-monooxygenase/tryptophan 5-monooxygenase activation protein beta)
- SFN (stratifin)
- SLC33A1 (solute carrier family 33 member 1)
- SHC1 (SHC adaptor protein 1)
- MST1 (macrophage stimulating 1)
- AKT1 (AKT serine/threonine kinase 1)
- PLXNB3 (plexin B3)
- HSPA8 (heat shock protein family A (Hsp70) member 8)
- CBL (Cbl proto-oncogene)
- YWHAG (tyrosine 3-monooxygenase/tryptophan 5-monooxygenase activation protein gamma)
- EPOR (erythropoietin receptor)
- YWHAH (tyrosine 3-monooxygenase/tryptophan 5-monooxygenase activation protein eta)
